# chr8 127960633 128049238

Organism: Homo sapiens
Source: miEAA, miRBase Cluster precursor

microRNAs (3):
hsa-mir-1207 hsa-mir-1206 hsa-mir-1205
